# NUDT21

Organism: Homo sapiens
Source: miEAA, miRTarBase mature

microRNAs (49):
hsa-let-7c-5p, hsa-miR-1-3p, hsa-miR-1252-3p, hsa-miR-1296-5p, hsa-miR-1299, hsa-miR-1322, hsa-miR-140-3p, hsa-miR-205-5p, hsa-miR-206, hsa-miR-20a-5p, hsa-miR-2681-5p, hsa-miR-27a-3p, hsa-miR-27b-3p, hsa-miR-3161, hsa-miR-320a-3p, hsa-miR-3613-3p, hsa-miR-3646, hsa-miR-3662, hsa-miR-3668, hsa-miR-375-3p, hsa-miR-376a-2-5p, hsa-miR-3935, hsa-miR-454-5p, hsa-miR-4698, hsa-miR-4729,
hsa-miR-5003-3p, hsa-miR-513a-5p, hsa-miR-548ae-3p, hsa-miR-548ah-3p, hsa-miR-548aj-3p, hsa-miR-548am-3p, hsa-miR-548aq-3p, hsa-miR-548as-3p, hsa-miR-548j-3p, hsa-miR-548x-3p, hsa-miR-5582-3p, hsa-miR-5585-3p, hsa-miR-577, hsa-miR-607, hsa-miR-6128, hsa-miR-613, hsa-miR-627-3p, hsa-miR-6868-3p, hsa-miR-6883-3p, hsa-miR-7161-3p, hsa-miR-7852-3p, hsa-miR-8063, hsa-miR-8084, hsa-miR-875-3p
